# NCAM1

Organism: Homo sapiens
Source: Enrichr library BioPlex 2017
Set type: proteins that physically interact with the named protein or belong to its complex
Resource: http://bioplex.hms.harvard.edu/

Genes (18):
- ARMC1 (armadillo repeat containing 1)
- BRF2 (BRF2 general transcription factor IIIB subunit)
- CYP2S1 (cytochrome P450 family 2 subfamily S member 1)
- DGUOK (deoxyguanosine kinase)
- DNAAF2 (dynein axonemal assembly factor 2)
- HAX1 (HCLS1 associated protein X-1)
- ISG20 (interferon stimulated exonuclease gene 20)
- NCSTN (nicastrin)
- NUFIP1 (nuclear FMR1 interacting protein 1)
- OPCML (opioid binding protein/cell adhesion molecule like)
- REEP1 (receptor accessory protein 1)
- REEP5 (receptor accessory protein 5)
- RETREG3 (reticulophagy regulator family member 3)
- SDC1 (syndecan 1)
- SIGLEC9 (sialic acid binding Ig like lectin 9)
- SLC30A4 (solute carrier family 30 member 4)
- TARDBP (TAR DNA binding protein)
- TMEM185A (transmembrane protein 185A)
